Voltage-gated potassium channel Kv3.4 (KCNC4)
Therapeutic Target Database, literature-reported target

Gene: KCNC4
Synonyms: Voltage-gated potassium channel subunit Kv3.4; Potassium voltage-gated channel subfamily C member 4; KSHIIIC; C1orf30
Class: Voltage-gated ion channel
Function: This protein mediates the voltage-dependent potassium ion permeability of excitable membranes. Assuming opened or closed conformations in response to the voltage difference across the membrane, the protein forms a potassium-selective channel through which potassium ions may pass in accordance with their electrochemical gradient.

Drugs by highest clinical status
Investigative: DABCO (blocker (channel blocker)); DABCO-C16 (blocker (channel blocker)); [14C]TEA (blocker (channel blocker))
